TM4SF19-AS1
Homo sapiens, miEAA, NPInter mature

microRNAs (6):
- hsa-miR-455-3p
- hsa-miR-485-3p
- hsa-miR-301a-3p
- hsa-miR-19b-1-5p
- hsa-miR-6884-5p
- hsa-miR-758-3p
